Gene list: phlpp1
Organism: Homo sapiens
Source: Harmonizome dataset GeneRIF Biological Term Annotations
Set type: biological term
Association: gene-biological term associations from literature-supported statements describing functions of genes
Measurement: association by literature curation
PH domain and leucine rich repeat protein phosphatase 1. This gene encodes a member of the serine/threonine phosphatase family. The encoded protein promotes apoptosis by dephosphorylating and inactivating the serine/threonine kinase Akt, and functions as a tumor suppressor in multiple types of cancer. Increased expression of this gene may also play a role in obesity and type 2 diabetes by interfering with Akt-mediated insulin signaling. [provided by RefSeq, Dec 2011] (NCBI Entrez Gene Database, 23239)

Genes (16):
- PIK3CA (phosphatidylinositol-4,5-bisphosphate 3-kinase catalytic subunit alpha)
- STK4 (serine/threonine kinase 4)
- AKT1 (AKT serine/threonine kinase 1)
- BCR (BCR activator of RhoGEF and GTPase)
- WDR48 (WD repeat domain 48)
- MIR224 (microRNA 224)
- MIR141 (microRNA 141)
- PHLPP1 (PH domain and leucine rich repeat protein phosphatase 1)
- USP12 (ubiquitin specific peptidase 12)
- PHLPP2 (PH domain and leucine rich repeat protein phosphatase 2)
- AKT2 (AKT serine/threonine kinase 2)
- BTRC (beta-transducin repeat containing E3 ubiquitin protein ligase)
- ABL1 (ABL proto-oncogene 1, non-receptor tyrosine kinase)
- AKT3 (AKT serine/threonine kinase 3)
- SCRIB (scribble planar cell polarity protein)
- RPS6KB1 (ribosomal protein S6 kinase B1)
